Organism: Homo sapiens
Source: Enrichr library Rummagene signatures
Set type: gene sets mined from supplementary tables of open-access papers
Resource: https://rummagene.com/

Labelled up (146):
- ABCG1 (ATP binding cassette subfamily G member 1)
- ACE2 (angiotensin converting enzyme 2)
- ADD3 (adducin 3)
- ADGRF5 (adhesion G protein-coupled receptor F5)
- ANO2 (anoctamin 2)
- APOL1 (apolipoprotein L1)
- APOL2 (apolipoprotein L2)
- APOL3 (apolipoprotein L3)
- APOL4 (apolipoprotein L4)
- ART4 (ADP-ribosyltransferase 4 (inactive) (Dombrock blood group))
- ASNS (asparagine synthetase (glutamine-hydrolyzing))
- BCL2 (BCL2 apoptosis regulator)
- BIRC3 (baculoviral IAP repeat containing 3)
- BPGM (bisphosphoglycerate mutase)
- BTG2 (BTG anti-proliferation factor 2)
- CAB39 (calcium binding protein 39)
- CASP7 (caspase 7)
- CBR3 (carbonyl reductase 3)
- CCL2 (C-C motif chemokine ligand 2)
- CCL20 (C-C motif chemokine ligand 20)
- CCNG2 (cyclin G2)
- CD69 (CD69 molecule)
- CERK (ceramide kinase)
- CHMP1B (charged multivesicular body protein 1B)
- CHRNA1 (cholinergic receptor nicotinic alpha 1 subunit)
- CHST1 (carbohydrate sulfotransferase 1)
- CLDN5 (claudin 5)
- CLEC1A (C-type lectin domain family 1 member A)
- COL4A1 (collagen type IV alpha 1 chain)
- COL4A2 (collagen type IV alpha 2 chain)
- COLEC12 (collectin subfamily member 12)
- CSF2RB (colony stimulating factor 2 receptor subunit beta)
- CSTF3 (cleavage stimulation factor subunit 3)
- CTSS (cathepsin S)
- CX3CL1 (C-X3-C motif chemokine ligand 1)
- CXCL1 (C-X-C motif chemokine ligand 1)
- CXCL11 (C-X-C motif chemokine ligand 11)
- CXCL2 (C-X-C motif chemokine ligand 2)
- CXCL3 (C-X-C motif chemokine ligand 3)
- CXCL5 (C-X-C motif chemokine ligand 5)
- CXCL6 (C-X-C motif chemokine ligand 6)
- CXCR4 (C-X-C motif chemokine receptor 4)
- DAAM1 (dishevelled associated activator of morphogenesis 1)
- DEPP1 (DEPP autophagy regulator 1)
- DNAJB6 (DnaJ heat shock protein family (Hsp40) member B6)
- EFNA1 (ephrin A1)
- ENTPD1 (ectonucleoside triphosphate diphosphohydrolase 1)
- ETS2 (ETS proto-oncogene 2, transcription factor)
- F2RL1 (F2R like trypsin receptor 1)
- FLT1 (fms related receptor tyrosine kinase 1)
- GBP1 (guanylate binding protein 1)
- GBP2 (guanylate binding protein 2)
- GBP3 (guanylate binding protein 3)
- GRK5 (G protein-coupled receptor kinase 5)
- HIVEP1 (HIVEP zinc finger 1)
- HIVEP2 (HIVEP zinc finger 2)
- HRH1 (histamine receptor H1)
- ICAM1 (intercellular adhesion molecule 1)
- ICOSLG (inducible T cell costimulator ligand)
- IFIH1 (interferon induced with helicase C domain 1)
- IFNGR1 (interferon gamma receptor 1)
- IFNGR2 (interferon gamma receptor 2)
- IL15 (interleukin 15)
- IL18R1 (interleukin 18 receptor 1)
- IRF6 (interferon regulatory factor 6)
- ISG20 (interferon stimulated exonuclease gene 20)
- ITGAV (integrin subunit alpha V)
- ITPKB (inositol-trisphosphate 3-kinase B)
- ITSN2 (intersectin 2)
- JAG1 (jagged canonical Notch ligand 1)
- KCNN2 (potassium calcium-activated channel subfamily N member 2)
- KDR (kinase insert domain receptor)
- KIT (KIT proto-oncogene, receptor tyrosine kinase)
- LAMC2 (laminin subunit gamma 2)
- LRIG1 (leucine rich repeats and immunoglobulin like domains 1)
- LTB (lymphotoxin beta)
- MAF (MAF bZIP transcription factor)
- MAFF (MAF bZIP transcription factor F)
- MAP3K8 (mitogen-activated protein kinase kinase kinase 8)
- MCAM (melanoma cell adhesion molecule)
- MMD (monocyte to macrophage differentiation associated)
- MMP10 (matrix metallopeptidase 10)
- MSX1 (msh homeobox 1)
- MTHFD2 (methylenetetrahydrofolate dehydrogenase (NADP+ dependent) 2, methenyltetrahydrofolate cyclohydrolase)
- MYCL (MYCL proto-oncogene, bHLH transcription factor)
- MYCLP1 (MYCL pseudogene 1)
- MYO1B (myosin IB)
- NEDD9 (neural precursor cell expressed, developmentally down-regulated 9)
- NFKBIA (NFKB inhibitor alpha)
- NFKBIE (NFKB inhibitor epsilon)
- NID2 (nidogen 2)
- NRIP1 (nuclear receptor interacting protein 1)
- OPTN (optineurin)
- PANX1 (pannexin 1)
- PCDH12 (protocadherin 12)
- PCK2 (phosphoenolpyruvate carboxykinase 2, mitochondrial)
- PGF (placental growth factor)
- PLA2G4C (phospholipase A2 group IVC)
- PMAIP1 (phorbol-12-myristate-13-acetate-induced protein 1)
- PSAT1 (phosphoserine aminotransferase 1)
- PTGS1 (prostaglandin-endoperoxide synthase 1)
- PTGS2 (prostaglandin-endoperoxide synthase 2)
- PTPRK (protein tyrosine phosphatase receptor type K)
- RAPGEF4 (Rap guanine nucleotide exchange factor 4)
- RASGRP3 (RAS guanyl releasing protein 3)
- RASSF2 (Ras association domain family member 2)
- RELB (RELB proto-oncogene, NF-kB subunit)
- RGCC (regulator of cell cycle)
- RGS3 (regulator of G protein signaling 3)
- RIGI (RNA sensor RIG-I)
- RND1 (Rho family GTPase 1)
- RNF144A (ring finger protein 144A)
- SCHIP1 (schwannomin interacting protein 1)
- SDC4 (syndecan 4)
- SELE (selectin E)
- SKIL (SKI like proto-oncogene)
- SLC12A2 (solute carrier family 12 member 2)
- SLC1A4 (solute carrier family 1 member 4)
- SLC2A6 (solute carrier family 2 member 6)
- SLC39A6 (solute carrier family 39 member 6)
- SLC7A2 (solute carrier family 7 member 2)
- SOD2 (superoxide dismutase 2)
- SPIDR (scaffold protein involved in DNA repair)
- SQSTM1 (sequestosome 1)
- ST6GAL1 (ST6 beta-galactoside alpha-2,6-sialyltransferase 1)
- STAP2 (signal transducing adaptor family member 2)
- TANK (TRAF family member associated NFKB activator)
- TAP1 (transporter 1, ATP binding cassette subfamily B member)
- TCF4 (transcription factor 4)
- TCIM (transcriptional and immune response regulator)
- TNFAIP1 (TNF alpha induced protein 1)
- TNFAIP2 (TNF alpha induced protein 2)
- TNFAIP3 (TNF alpha induced protein 3)
- TNFSF10 (TNF superfamily member 10)
- TNIP1 (TNFAIP3 interacting protein 1)
- TP53 (tumor protein p53)
- TRAF1 (TNF receptor associated factor 1)
- TRAF3 (TNF receptor associated factor 3)
- TRAF5 (TNF receptor associated factor 5)
- TRIM16 (tripartite motif containing 16)
- TRIM16L (tripartite motif containing 16 like (pseudogene))
- UBD (ubiquitin like modifier D)
- VASH1 (vasohibin 1)
- VCAM1 (vascular cell adhesion molecule 1)
- WASF2 (WASP family member 2)
- ZEB1 (zinc finger E-box binding homeobox 1)

Set: PMC1868596-pone.0000473.s004.xls-H122 UP Functions 27 07-Unnamed 5
Study: PMC1868596
